# fructose 2,6-bisphosphate metabolic process

Organism: Danio rerio
Source: Gene Ontology annotations
Aspect: biological process
Evidence codes: IBA biological aspect of ancestor; IEA electronic annotation

The chemical reactions and pathways involving fructose 2,6-bisphosphate. The D enantiomer is an important regulator of the glycolytic and gluconeogenic pathways. It inhibits fructose 1,6-bisphosphatase and activates phosphofructokinase.

Genes annotated directly (1):
- pfkfb4a (6-phosphofructo-2-kinase/fructose-2,6-biphosphatase 4a): involved in, IEA

Genes annotated directly: involved in, IEA; IBA (4):
si:dkey-96f10.1, pfkfb4b, pfkfb2b, pfkfb1

Identifier: GO:0006003
Synonyms: fructose 2,6-bisphosphate metabolism
Parent terms: is a organophosphate metabolic process; is a carbohydrate derivative metabolic process
